tegmental field of p3 (Forel's field)
Mus musculus, Enrichr library Allen Brain Atlas

Set type: genes expressed above or below the brain average in a brain structure
Resource: http://www.brain-map.org/

Up-regulated or higher (301):
Aadat, Abhd8, Abra, Acrv1, Adamts2, Adcyap1, Adgrv1, Afm, Ahctf1, Aida, Aldh1a1, Aldh1l1, Aldoc, Ankrd1, Ankrd2, Ankrd24, Apba1, Arhgap19, Arhgap24, Arhgap36, Arhgap6, Arl10, Arl2, Asl, Ate1,
Baiap3, Batf3, Bdnf, Bpifb3, Brca1, C14ORF93, C17ORF98, C1ORF146, C2, C2ORF49, C9ORF171, Cabyr, Calb2, Calcr, Capn13, Capza1, Carmil3, Cartpt, Casq1, Cbln4, Cby3, Ccdc7a, Ccdc82, Cd200, Cd44,
Cd83, Cd99l2, Cdh8, Cdhr2, Cdk18, Cdk20, Cfap251, Cftr, Cgn, Cgref1, Chrm5, Chrna5, Chrnb3, Clptm1l, Cmbl, Cnr2, Cntnap4, Col11a1, Col11a2, Col16a1, Crebzf, CSHL1, Cst8, Ctnna1, Ctxn2,
CYP2F1, Dcn, Ddah1, Ddc, Ddx39b, Dennd1b, Dlk1, Dner, Dnhd1, Dnpep, Dok2, Dph2, Drd2, Dusp2, Ece2, Efcab5, Eml2, En1, Epm2aip1, Erbb4, Etaa1, F2r, Fabp5, Fah, Fam161a,
Fam184a, Fbxo10, Fgf21, Fgf3, Foxa1, Fpr2, Fzd8, G6pc1, Gabrp, Gabrq, Gast, Gch1, Get1, Gfra4, Ghsr, Glra3, Gpld1, Gps1, Gpx3, Grb10, Grip2, Gtpbp10, Gucy2c, Hcrt, Hdac11,
Hs6st2, Hsf5, Icam4, Igf2, Igsf10, Il13ra1, Il17f, Il9r, Iqcj, Iqck, Irf6, Iscu, Isl2, Itih3, Jag1, Kazn, Kcnd3, Kcnh6, Kcns3, KIAA1804, Klhl1, Kmt5c, Krt14, Krt16, Lair1,
Lbh, Lca5l, Ldoc1, Lipa, Lix1, Lrch1, Lrrc24, Lrrc3b, Ly6g5b, Lyzl4, Maged2, Mageh1, Magel2, Magohb, Mapk9, Ebf3, Mobp, Pip, Myl6b, Mynn, Myom3, Nags, Nanos1, Ncam1, Nenf,
Nkg7, Noto, Nova1, Nox4, Npas1, Nrap, Nrsn1, Ntn1, Ntsr1, Nup155, Nupr1, Nutf2, Oc90, Olig1, Oprl1, Or4k1, Or51b6, Or51i1, Or5a1, OR7A17, Otp, Ovca2, Paip2b, Pbx3, Pcdhb3,
Pcsk1, Peg3, Pglyrp1, Pi15, Pik3r4, Pitx2, Pkp3, Pla2r1, Plb1, Plcxd2, Plpp2, Pmch, Podxl2, Pole3, Polr2m, Ppef2, Ppm1n, Prmt2, Ptgds, Pthlh, Pyy, Qrich2, Rab9b, Rabgap1l, Rabl2,
Rbm4, Rbmx2, Ret, Retreg1, Rfx7, Rgr, Rgs17, Rhcg, Rhoc, Rimklb, Rnase12, Rpl26, Rpl37a, Rps24, Rps8, Rrs1, Scg2, Sdc2, Sell, Sema3f, Sema4g, Serpina11, Serpine2, Sfxn1, Sh2d7,
Shd, Slc10a1, Slc10a4, Slc18a2, Slc22a16, Slc6a11, Slc6a16, Slc6a3, Slc9a6, SLCO1B3, Sncg, Spats2l, Srfbp1, Stx16, Sv2c, Tacr3, Th, Timcc, Tiprl, Tkt, Tm2d3, Tmbim6, Tmed4, Tmem145, Tmem184b,
Tmprss11a, Tmprss11e, Tmprss3, Tnrc6a, Trp53i13, Tspan2, Tsr2, Twist2, Ube3d, Ubr4, Ugt1a1, UGT1A4, Use1, Vamp2, Vash2, Vwce, Vwf, Wdr6, Wee2, Wfdc5, Ydjc, Ywhaq, Zcchc12, Zdbf2, Zfhx3,
Zfp57

Down-regulated or lower (300):
Fsip1, Slc46a1, Prkd2, Krt75, Tagln2, Nrtn, Gpsm3, Adgrd1, Hunk, Smarca4, Col5a3, Tpcn1, Dusp18, Sh2d4b, Or56a4, Stxbp2, Awat1, Rpp40, H1f3, Vps36, Atp10a, Exoc8, Slc35d2, Ttc24, Fzd6,
Il1rapl2, Pask, Fam180a, Rnf7, Otc, Tesk1, Pacrg, Slc35e4, Arl5b, Sfrp1, Pias3, Hecw1, Foxred2, Mlx, Bcorl1, Def6, SIGLEC8, Il20, Crygs, Pla2g2f, Zranb3, Kctd17, Slco1c1, Dmp1, Clcnka,
Zfp182, Dpp3, ZNF282, Csgalnact1, Nhlrc2, C15ORF43, Arl11, Myh9, HIST2H3A, Nanog, Lrguk, Nt5c, Tmed5, Patl2, Klk7, Prdx4, Uba1, Dmxl1, Acvr2a, Crppa, Tmem178, Abcg8, Iah1, Gpr135, KIAA0101,
Mylpf, Aif1, Poli, Phf7, Ugt3a1, Mchr1, Plekhg4, Tnrc18, Ccdc18, Seh1l, Arhgap9, Nt5c1a, Snip1, Itprip, Oas2, Gata4, Zfp516, Krt15, Gramd2a, Slc13a2, C9ORF117, Hsd17b14, Sf3b1, Mfsd1, Tas2r138,
Rtn4ip1, Erp27, Tgm6, Baz1a, Pde1c, Grxcr1, Nup153, Arpc2, Cd53, Ibsp, Reg3a, Msn, C20ORF173, Neb, Nalcn, Adgrf3, Yipf3, HIST2H2BF, Tmem74, Trim28, Robo4, Tmem190, Dedd2, Napa, C1ORF64,
Ppp3cc, Trim72, Gdf9, Lmx1a, Itga8, C1ORF112, Rangrf, Znhit2, Irf4, Lgr4, Adora1, Rigi, Zbtb6, C2ORF73, Rras, Pigc, Ctsz, Kcnab1, Pspn, Ccdc28b, Phf21b, Sephs2, C2ORF57, Acyp1, Dtna,
Mfrp, Rp2, Jmjd1c, C9ORF9, Prss22, C8g, Spata22, Gcm2, Sgo1, Zfp341, Zbtb8a, C17ORF67, Slc5a7, Kif21b, Notum, Tmem45b, Lpp, Ap1ar, Npm3, Foxi2, Taar9, Chst14, Il21r, Glb1l3, Txlng,
Gucy2d, Sh3pxd2a, Smpdl3b, Socs3, Tmem215, Vamp5, Mrps18c, C9ORF3, Sema3g, Tm2d2, Ccdc134, Slit3, C4ORF17, Lrrk1, Adra1a, Mmp19, Rnf4, Dusp4, C9ORF114, Napsa, Ca1, Gmppb, ZNF226, Krt4, Foxi3,
Utrn, Aloxe3, Dennd4c, Zbtb35, Kng1, Chm, Sun3, Msl2, Mia2, Zdhhc19, Diaph3, Efhc1, Xkr7, Prss45, C1ORF115, Atp5mc1, Pex26, Rspo2, Sall3, Esr2, Map3k5, Ly6g5c, Brcc3, Zcchc3, Slc25a47,
Tiparp, ZNF729, Qtrt1, Adsl, Cnot8, Cib4, CMTM2, FAM90A1, Tppp2, Mbip, Nipa2, Gml, Zbtb16, Dact1, Nup133, CYP4F2, C11ORF91, Mageb5, Celsr1, Layn, Wscd2, Rnf20, Ccdc34, Tfap2b, Dlg5,
B3gnt2, Tmem52, Taf5l, Pon2, Kdm5c, Eepd1, Trim33, Rwdd3, Abca13, Rilpl2, Xdh, Stk36, C16ORF95, Npepl1, Thsd7a, Lmnb2, Polr2g, C2ORF81, Tbxa2r, Itgax, Chek2, Chst15, Ermap, Rin3, Mcm9,
Polr2e, Lat2, Col27a1, Nfam1, Polh, Ccdc39, Mettl4, Zfp277, Hebp2, Omd, Tmem160, Dnai2, Polr1c, Mpp7, Vps45, Ppfibp2, Lcn6, Boc, Hdac4, Hlf, Laptm4b, Rnf19b, KIAA1324L, Fam111a, Stx19
